Organism: Mus musculus (genes given as human orthologs)
Source: Harmonizome dataset MPO Gene-Phenotype Associations
Set type: phenotype
Association: gene-phenotype associations from phenotyping studies of knockout mice
Measurement: association by various assays depending on phenotype

Genes (8):
- LHCGR (luteinizing hormone/choriogonadotropin receptor)
- HOXA11 (homeobox A11)
- LHB (luteinizing hormone subunit beta)
- CYP19A1 (cytochrome P450 family 19 subfamily A member 1)
- NPC1 (NPC intracellular cholesterol transporter 1)
- IGF2R (insulin like growth factor 2 receptor)
- NPR2 (natriuretic peptide receptor 2)
- BMPR1B (bone morphogenetic protein receptor type 1B)

Gene list: thin endometrium
reduced thickness of the glandular mucous membrane lining of the uterine cavity that is hormonally responsive during the estrous/menstrual cycle and during pregnancy (Mammalian Phenotype Ontology, MP_0008258)
Link: http://www.informatics.jax.org/searches/Phat.cgi?id=MP:0008258
